Organism: Homo sapiens
Source: Enrichr library huMAP
Set type: proteins that physically interact with the named protein or belong to its complex
Resource: http://proteincomplexes.org/

Genes (36):
- MRPL50 (mitochondrial ribosomal protein L50)
- MRPL47 (mitochondrial ribosomal protein L47)
- MRPL21 (mitochondrial ribosomal protein L21)
- MRPL51 (mitochondrial ribosomal protein L51)
- MRPL38 (mitochondrial ribosomal protein L38)
- MRPL11 (mitochondrial ribosomal protein L11)
- MRPL3 (mitochondrial ribosomal protein L3)
- MRPL2 (mitochondrial ribosomal protein L2)
- MRPL12 (mitochondrial ribosomal protein L12)
- MRPL20 (mitochondrial ribosomal protein L20)
- MRPL14 (mitochondrial ribosomal protein L14)
- MRPL22 (mitochondrial ribosomal protein L22)
- MRPL28 (mitochondrial ribosomal protein L28)
- MRPL57 (mitochondrial ribosomal protein L57)
- MRPL32 (mitochondrial ribosomal protein L32)
- MRPL48 (mitochondrial ribosomal protein L48)
- MRPL30 (mitochondrial ribosomal protein L30)
- MRPL27 (mitochondrial ribosomal protein L27)
- MRPL13 (mitochondrial ribosomal protein L13)
- MRPL58 (mitochondrial ribosomal protein L58)
- MRPL43 (mitochondrial ribosomal protein L43)
- MRPL53 (mitochondrial ribosomal protein L53)
- MRPL41 (mitochondrial ribosomal protein L41)
- MRM3 (mitochondrial rRNA methyltransferase 3)
- MRPL9 (mitochondrial ribosomal protein L9)
- MRPS18A (mitochondrial ribosomal protein S18A)
- MRPL24 (mitochondrial ribosomal protein L24)
- MRPL55 (mitochondrial ribosomal protein L55)
- MRPL10 (mitochondrial ribosomal protein L10)
- MRPL35 (mitochondrial ribosomal protein L35)
- MTERF3 (mitochondrial transcription termination factor 3)
- MRPL17 (mitochondrial ribosomal protein L17)
- MRPL54 (mitochondrial ribosomal protein L54)
- MRPL19 (mitochondrial ribosomal protein L19)
- MRPL4 (mitochondrial ribosomal protein L4)
- MRPL34 (mitochondrial ribosomal protein L34)

Gene list: MRPL46
